PD227279
Homo sapiens, Probes & Drugs

Targets (8):
- CYP2C19 (cytochrome P450 family 2 subfamily C member 19): biochemical pActivity 5.9
- CYP2C9 (cytochrome P450 family 2 subfamily C member 9): biochemical pActivity 5.8
- CYP3A4 (cytochrome P450 family 3 subfamily A member 4): biochemical pActivity 5.45
- MAPT (microtubule associated protein tau): biochemical pActivity 4.8
- KMT2A (lysine methyltransferase 2A): biochemical pActivity 4.95
- GAA (alpha glucosidase): biochemical pActivity 4.3
- CYP2D6 (cytochrome P450 family 2 subfamily D member 6 (gene/pseudogene)): biochemical pActivity 6.3
- MEN1 (menin 1): biochemical pActivity 4.95
